Organism: Saccharomyces cerevisiae
Source: YeastEnrichr library GO Molecular Function 2018
Set type: genes annotated to a Gene Ontology molecular function

Genes (15):
- ALP1 (arginine permease ALP1)
- AVT6 (aspartate/glutamate transporter)
- RTC2 (cationic amino acid transporter)
- YPQ2 (Ypq2p)
- ILT1 (Ilt1p)
- VBA3 (basic amino acid transporter)
- AVT7 (Avt7p)
- AVT5 (amino acid transporter)
- VBA1 (Vba1p)
- SSY1 (Ssy1p)
- CAN1 (arginine permease CAN1)
- LYP1 (lysine permease)
- VBA2 (Vba2p)
- YPQ1 (cationic amino acid transporter)
- VBA4 (Vba4p)

Gene list: basic amino acid transmembrane transporter activity (GO:0015174)
